Organism: Homo sapiens
Source: ChEA3 tissue library, lymphatic
Content: genes co-expressed with the factor in samples of this tissue

Co-expressed genes (300):
ARHGEF1, TUBGCP6, FHIP2B, TMC8, HDAC10, ARHGAP45, TMEM86B, LRCH4, RNF44, TAFAZZIN, RASAL3, CAPN10, NLRP1, ANO9, DENND4B, KMT2B, CSNK1G2, DNAH1, PITPNM1, ANKRD13D, PNKP, CCDC88B, CAPS, SIRT7, CHKB,
NLRC5, DCAF15, YJU2B, TRIM11, MAPK8IP3, ABCA7, RGS14, FCHSD1, SYTL1, TNK2, PLCB2, ANAPC2, KLHL17, FLYWCH1, KLHDC4, TRAPPC14, GIGYF1, ZNF783, TMC6, FAM193B, FAM229A, CCDC88C, TRABD, CC2D1B, HLA-F,
IRF3, ENGASE, MLLT6, PPIL2, AP5Z1, BICRA, NSUN5P1, RHOT2, C2CD2L, PARVG, ZNF513, SAP25, TNFRSF14, MAU2, TBC1D10C, TMEM175, DPH7, ARRDC1, TAF1C, MIGA2, ZNF707, JMJD7-PLA2G4B, LMF2, IKBKB, REXO1,
WASH2P, MAP3K10, MICAL1, FBRSL1, HEXD, ZNF76, PLA2G4B, SFI1, LTB4R, DENND1C, DNHD1, PILRB, TSC22D4, SIGIRR, DEF6, RASGRP2, ULK3, ANKK1, SLC12A9, SNRNP70, BRF1, ABHD17A, NBEAL2, USP20, TCIRG1,
RNF31, IFFO1, PCED1A, ZFYVE27, D2HGDH, EVL, MAP3K14, RNPEPL1, AKNA, RP11-274B21.3, EML3, NISCH, WASH7P, DDX51, ATP13A1, INO80E, IL11RA, HCG4P11, ARHGAP4, UBA7, E4F1, POLM, SF1, RNF166, LLGL2,
SH2B1, CDK11A, ANKRD23, FMNL1, OSBPL7, PLA2G6, CYTH1, TMEM259, ARHGAP27, CDK5RAP3, APBA3, CAPN15, TBC1D17, CSNK1D, POLRMT, TYSND1, PPP6R2, NPEPL1, NADSYN1, PRSS53, GRK2, SYMPK, PRKD2, CCDC78, SUGP2,
GAK, WASH6P, INPP5E, ZBTB48, DGKZ, JAK3, AKAP17A, PRR14, CDK10, DGKQ, GMEB2, CORO7, RUNX3, ABTB1, SIPA1, WDR91, FHIP1B, MZF1, MED15, HIP1R, HAGHL, LRSAM1, ATG4D, TMEM63A, NFKB2,
ZNF692, BTBD2, INTS11, TCF25, CIAO3, PCNX3, RP11-2C24.9, LENG8, CTBP1, SLC35H1, PYGO2, CRTC2, PI4KAP2, AGER, DPP7, BRD1, ANKMY1, SOCS1, KCTD13, SUN2, TRIM66, RP11-274B21.4, TEKTIP1, AKAP8L, STAT6,
AHSA2P, SBF1, PPP6R1, POU6F1, FBRS, BTN3A1, MAP4K2, ARRDC2, UNC13D, BRD9, CCDC57, ATAD3B, FBXO44, ZNF862, DNM2, TOP3B, SPSB3, PHYKPL, RXRB, AMDHD2, KIF21B, TEPSIN, GLI4, GOLGA2P5, APBB3,
CNNM3, KIFC2, CC2D1A, CENPT, CHKB-CPT1B, PHRF1, MINK1, FASTK, TSNARE1, LRP5L, RP11-231C14.4, PARP10, RP11-686D22.10, ABHD16B, RASA4CP, ABCC10, LEMD2, CLK2, ORAI1, CYBA, S1PR4, ZFP36L2, DHX34, FZR1, ZBTB40,
FO538757.1, MRNIP, MOGS, GRK6, UNKL, R3HDM4, ZFTRAF1, CCNL2, LRRC14, UBAP1L, DUS1L, GDPD3, AGAP2, STIMATE-MUSTN1, ACAP1, MARCHF9, ZNF767P, BAIAP3, FCSK, HEMK1, PNMA3, LZTR1, GTPBP3, LUC7L, IGSF8,
CARS2, NTN5, TRADD, TRMT2A, SCNN1D, TSEN54, SPG7, CARMIL2, MRI1, PCSK7, SIN3B, EME2, MIB2, ACSS1, ADCY7, FAAP100, ZMIZ2, RAB11FIP4, FBXW4, ATG2A, SNAPC4, FCHO1, NPIPB5, RASA3, IRAK4

Transcription factor: ZNF276 (zinc finger protein 276)
